Organism: Xenopus tropicalis
Source: Gene Ontology annotations
Aspect: biological process
Evidence codes: IBA biological aspect of ancestor

Genes annotated directly (2):
- fas: involved in, IBA
- tnfrsf10b (tumor necrosis factor receptor superfamily member 10b): involved in, IBA

GO term: activation-induced cell death of T cells
A T cell apoptotic process that occurs towards the end of the expansion phase following the initial activation of mature T cells by antigen and is triggered by T cell receptor stimulation and signals transmitted via various surface-expressed members of the TNF receptor family such as Fas ligand, Fas, and TNF and the p55 and p75 TNF receptors.
Identifier: GO:0006924
Synonyms: activation-induced cell death of T lymphocytes; activation-induced cell death of T-cells; activation-induced cell death of T-lymphocytes
Parent terms: is a T cell apoptotic process; part of T cell homeostasis
